Oligodendrocyte, Brain, Glioblastoma
Homo sapiens, CellMarker 2.0

Cell Ontology: CL:0000128
Papers: An Integrative Model of Cellular States, Plasticity, and Genetics for Glioblastoma. Cell 2019 (PMID 31327527) | Integrated pharmaco-proteogenomics defines two subgroups in isocitrate dehydrogenase wild-type glioblastoma with prognostic and therapeutic opportunities. Nature communications 2020 (PMID 32620753) | Identification of Immune Cell Infiltration and Immune-Related Genes in the Tumor Microenvironment of Glioblastomas. Frontiers in immunology 2020 (PMID 33193404) | Glioblastoma epigenome profiling identifies SOX10 as a master regulator of molecular tumour subtype. Nature communications 2020 (PMID 33339831) | Neural G0: a quiescent-like state found in neuroepithelial-derived cells and glioma. Molecular systems biology 2021 (PMID 34101353) | Imaging of Glioblastoma Tumor-Associated Myeloid Cells Using Nanobodies Targeting Signal Regulatory Protein Alpha. Frontiers in immunology 2021 (PMID 34917090) | Single-cell landscapes of primary glioblastomas and matched explants and cell lines show variable retention of inter- and intratumor heterogeneity. Cancer cell 2022 (PMID 35303420) | ZNF117 regulates glioblastoma stem cell differentiation towards oligodendroglial lineage. Nature communications 2022 (PMID 35459228)
Tissue: Brain
Condition: Glioblastoma

Marker genes (19):
- ALCAM (activated leukocyte cell adhesion molecule): experiment (PMID 31327527)
- CLDN11 (claudin 11): reported as OSP; experiment (PMID 31327527, 32620753)
- CNDP1 (carnosine dipeptidase 1): experiment (PMID 34917090)
- EDIL3 (EGF like and discoidin domains 3): experiment (PMID 34917090)
- ERMN (ermin): experiment (PMID 34917090)
- GRIA1 (glutamate ionotropic receptor AMPA type subunit 1): experiment (PMID 33193404)
- GRIA2 (glutamate ionotropic receptor AMPA type subunit 2): experiment (PMID 33193404)
- MAG (myelin associated glycoprotein): experiment (PMID 31327527, 34917090, 35303420)
- MBP (myelin basic protein): experiment (PMID 31327527)
- MOG (myelin oligodendrocyte glycoprotein): experiment (PMID 31327527, 32620753, 35303420)
- MYT1 (myelin transcription factor 1): experiment (PMID 33339831)
- OLIG1 (oligodendrocyte transcription factor 1): experiment (PMID 31327527)
- OLIG2 (oligodendrocyte transcription factor 2): experiment (PMID 32620753)
- OMG (oligodendrocyte myelin glycoprotein): experiment (PMID 31327527)
- PLLP (plasmolipin): experiment (PMID 31327527)
- PLP1 (proteolipid protein 1): experiment (PMID 31327527, 34101353, 34917090, 35459228)
- PPP1R14A (protein phosphatase 1 regulatory inhibitor subunit 14A): experiment (PMID 34917090)
- TF (transferrin): experiment (PMID 31327527, 34917090)
- TNR (tenascin R): experiment (PMID 31327527)
